Organism: Rattus norvegicus
Source: miEAA, KEGG mature

microRNAs (7):
rno-miR-223-3p rno-miR-30a-3p rno-miR-181a-5p rno-miR-383-5p rno-miR-99b-5p rno-miR-100-5p rno-miR-99a-5p

microRNA set: Vasopressin-regulated water reabsorption
